TG(15:0/16:1(9Z)/20:3n6)
Homo sapiens, Harmonizome dataset HMDB Metabolites of Enzymes

Link: http://www.hmdb.ca/metabolites/HMDB43209
Set type: metabolite
Association: protein-metabolite associations by manual literature curation
Measurement: association by literature curation

Genes (34):
PNPLA3, CPT2, PNLIP, APOB, MOGAT2, LIPE, SLC27A1, CPT1A, APOE, PLB1, MOGAT1, PNLIPRP2, MGLL, APOA4, LIPC, MOGAT3, CETP, P4HB, LIPA, APOC3, APOA1, LIPF, PNLIPRP1, CPT1B, CEL,
MTTP, LPL, DGAT1, APOA5, CD36, PNPLA4, LIPG, DGAT2, CES1
